GO term: establishment or maintenance of bipolar cell polarity regulating cell shape
Species: Schizosaccharomyces pombe
Database: Gene Ontology annotations
Description: Any cellular process that results in the specification, formation or maintenance of a bipolar intracellular organization or cell growth patterns that regulates the shaping of a cell.
Identifier: GO:0061246
Parent terms: is a establishment or maintenance of bipolar cell polarity; is a establishment or maintenance of cell polarity regulating cell shape
Aspect: biological process
Evidence codes: IGI genetic interaction

Genes annotated directly (1):
- skb1 (protein arginine N-methyltransferase Skb1): involved in, IGI with shk1 PMID:8943016
